# Glaucoma congenital

Organism: Homo sapiens
Source: Enrichr library Rare Diseases AutoRIF ARCHS4 Predictions
Set type: genes associated with a disease
Resource: https://amp.pharm.mssm.edu/geneshot/

Genes (200):
ABL1, ACTN1, ACTN4, ADAMTS2, ADGRA2, AKT1, ALDH4A1, ANKRD52, ANO6, APLP2, APP, ARHGAP31, ARHGAP35, ARHGEF11, ARHGEF17, ATN1, ATRN, BCAR1, BMP1, BOK, C1R, C1S, CAPNS1, CAVIN1, CD151,
CD81, CDC42BPB, CDC42EP1, CENPB, CEP170B, CHPF, CHPF2, CIC, CKAP4, CLPTM1, CNOT12, COL12A1, COL16A1, COL18A1, COL1A1, COL4A2, COL5A1, COL6A1, COL6A2, CRIM1, CTIF, CTNNA1, CTNND1, CUEDC1, CYFIP1,
DAG1, DAPK3, DDR2, DVL3, ECE1, EFEMP2, EHD2, EMILIN1, ENG, EPAS1, EPHX1, ERF, EVC, FKBP10, FKBP9, FLNA, FN1, FSTL1, FURIN, GAA, GANAB, GAS6, GNS, GPC1, GPR107,
GRINA, H6PD, HDLBP, HEG1, HTRA1, IGFBP4, IL13RA1, INF2, INPPL1, INTS1, ITGB1, ITGB5, JCAD, KANK2, KIF1C, KIFC3, KIRREL1, LAMA4, LAMB1, LAMB2, LAMC1, LAMP1, LASP1, LMNA, LOXL2,
LRP1, LRP10, LRP5, LTBP2, LTBP3, MAN1B1, MAP3K6, MEGF8, MGAT4B, MINK1, MMP14, MOGS, MPRIP, MRC2, MXRA8, MYH9, MYL9, MYO1C, MYOF, NAGLU, NCOR2, NDST1, NECTIN2, NFE2L1, NFIC,
NHERF2, NIBAN2, NID1, NUCB1, P4HB, PARVA, PCOLCE, PDGFRB, PLEKHM2, PLOD1, PLXNB2, PLXND1, PNPLA6, POFUT2, PPARD, PPP1R12C, PTK7, PTPRM, PXDC1, PXDN, RAB11FIP5, RCN3, RHBDF1, RP11-958N24.1, RPS6KA2,
RRBP1, RUSF1, SASH1, SCAF1, SCARF2, SDF4, SEC16B, SEC61A1, SELENON, SERPING1, SERPINH1, SH3BP4, SH3PXD2A, SHC1, SKI, SLC12A4, SLC38A10, SLC39A13, SLC39A7, SLC4A2, SMTN, SNX33, SORBS3, SPARC, SPSB1,
STEAP3, SUPT6H, SURF4, SYDE1, TAOK2, TBC1D2B, TBC1D9B, TFE3, TIMP2, TLN1, TMBIM1, TMEM127, TMEM184B, TMEM63B, TNS2, TNS3, TSPAN4, TSPAN9, TTYH3, UPF1, VASN, ZC3H7B, ZCCHC24, ZDHHC5, ZSWIM8
